G20210JR
Homo sapiens, Harmonizome dataset GlyGen Glycosylated Proteins

Link: https://glygen.org/glycan/G20210JR
Set type: glycan
Association: protein-ligand (chemical) associations curated from protein association studies
Measurement: association by literature curation

Genes (108):
PTK7, CD276, ASPN, THBS1, MAN2B1, GPNMB, ITGA2, SIRPB1, MPZ, HSPG2, GP2, PLXNB2, ADORA1, SLC6A14, SIRPA, SLC3A2, DSG2, BSG, NCAN, ST3GAL1, LTF, MFGE8, TMEM106B, ALCAM, MPZL2,
PPT1, GGT1, PZP, ATP6V0A2, CTSD, NAGLU, PTGFRN, MPZL1, DPP4, CASD1, F11R, TMEM87A, AZGP1, COL12A1, GLB1, NFASC, SLC44A2, HYOU1, ADGRG1, MUC1, GGT3P, SORT1, GGH, GLG1, TSPAN1,
LRP1, DCN, LAMP2, M6PR, ST3GAL6, ERBB3, CLN5, VTCN1, ATP1B1, IGSF8, PODXL, CANT1, MAP10, VPS13A, ATRN, CLCA2, SPARC, ITGA6, DSC2, NAGA, LGALS3BP, ASAH1, AEBP1, PEAK1, TMPRSS2,
CDCP1, BUB1B, DNAH11, SYPL1, GGT2P, COL6A2, GNPTAB, ENTPD2, ENPP1, ITGAV, CD63, FOLR1, EPB41L3, SCARB2, POSTN, TM9SF3, PIGR, ATP1B2, LAMP1, CPD, CD47, HP, PLXDC2, ADAM17, LAMA2,
B4GALT3, CTSC, LMBRD1, LAMA1, ITGAL, BCAT2, ANPEP, PXDN
